Gene set: Placental Steroid Sulfatase Deficiency
Species: Homo sapiens
Database: Enrichr library DisGeNET
Set type: genes associated with a disease
Resource: https://www.disgenet.org

Genes (10):
FLG FMR1 VCX3A STS VCX3B SHBG DMD BEST1 PUDP BRD2
